tripartite ATP-independent periplasmic transporter complex
Escherichia coli K-12, Gene Ontology annotations

A complex consisting of two membrane proteins and one extracytoplasmic solute receptor. Such transporters transport a variety of substrates without direct ATP power, instead using energy from ion gradients.

Identifier: GO:0031317
Synonyms: TRAP transporter complex; TRAP-T transporter complex
Parent terms: is a transporter complex
Aspect: cellular component
Evidence codes: NAS non-traceable author statement

Genes annotated directly (3):
- yiaO (2,3-diketo-L-gulonate:Na(+) symporter - periplasmic binding protein): part of, NAS PMID:16385129
- yiaM (2,3-diketo-L-gulonate:Na(+) symporter - membrane subunit): part of, NAS PMID:16385129
- yiaN (2,3-diketo-L-gulonate:Na(+) symporter - membrane subunit): part of, NAS PMID:16385129
